Organism: Homo sapiens
Source: Enrichr library PhenGenI Association 2021
Set type: genes mapped to variants associated with a trait
Resource: https://www.ncbi.nlm.nih.gov/gap/phegeni

Genes (22):
- FADS1 (fatty acid desaturase 1)
- ZNF101 (zinc finger protein 101)
- MIR4278 (microRNA 4278)
- PLEK (pleckstrin)
- CNTNAP4 (contactin associated protein family member 4)
- APOC1P1 (apolipoprotein C1 pseudogene 1)
- RNA5SP142 (RNA, 5S ribosomal pseudogene 142)
- SPTLC3 (serine palmitoyltransferase long chain base subunit 3)
- HMGN2P14 (high mobility group nucleosomal binding domain 2 pseudogene 14)
- TM4SF5 (transmembrane 4 L six family member 5)
- PA2G4P2 (proliferation-associated 2G4 pseudogene 2)
- ANKRD30A (ankyrin repeat domain 30A)
- IL20RB (interleukin 20 receptor subunit beta)
- CNRIP1 (cannabinoid receptor interacting protein 1)
- FBN3 (fibrillin 3)
- ATP10D (ATPase phospholipid transporting 10D (putative))
- EIF2S2P1 (eukaryotic translation initiation factor 2 subunit 2 beta pseudogene 1)
- SV2B (synaptic vesicle glycoprotein 2B)
- CERS4 (ceramide synthase 4)
- FADS3 (fatty acid desaturase 3)
- RAB3IL1 (RAB3A interacting protein like 1)
- TENT4A (terminal nucleotidyltransferase 4A)

Gene list: Sphingolipids
